Flecainide
Homo sapiens, Harmonizome dataset CTD Gene-Chemical Interactions

Link: http://ctdbase.org/detail.go?type=chem&acc=D005424
Set type: chemical
Association: gene-chemical associations by manual literature curation
Measurement: association by literature curation

Genes (8):
CASP7, KCNH2, SLC22A3, SCN5A, SLC22A4, HCN4, CASP3, SLC22A1
